ZNF433 (Homo sapiens): relations recorded in curated interaction databases

ZNF433 interacts with ACTA2 (IntAct/BioGRID) [PMID 28514442, 33961781]; ANKHD1 (IntAct/BioGRID) [PMID 28514442, 33961781]; CEP70 (IntAct/BioGRID) [PMID 32296183]; KRTAP10-1 (BioGRID) [PMID 25416956]; KRTAP10-3 (BioGRID) [PMID 25416956]; KRTAP10-5 (IntAct/BioGRID) [PMID 25416956]; KRTAP10-7 (IntAct/BioGRID) [PMID 25416956]; KRTAP10-9 (IntAct/BioGRID) [PMID 32296183]; MDFI (IntAct/BioGRID) [PMID 25416956].